SH3RF1
Homo sapiens, miEAA, NPInter mature

microRNAs (49):
hsa-miR-491-3p, hsa-miR-545-3p, hsa-miR-892a, hsa-miR-3133, hsa-miR-548e-3p, hsa-miR-329-3p, hsa-miR-548f-3p, hsa-miR-1911-3p, hsa-miR-548n, hsa-miR-186-3p, hsa-miR-4465, hsa-miR-1912-3p, hsa-miR-561-3p, hsa-miR-200a-3p, hsa-miR-548t-5p, hsa-miR-136-3p, hsa-miR-656-3p, hsa-miR-548p, hsa-miR-330-3p, hsa-miR-670-3p, hsa-miR-548a-3p, hsa-miR-302a-3p, hsa-miR-362-3p, hsa-miR-629-3p, hsa-miR-3153,
hsa-miR-1297, hsa-miR-200b-3p, hsa-miR-593-3p, hsa-miR-30d-3p, hsa-miR-548g-3p, hsa-miR-4312, hsa-miR-942-5p, hsa-miR-4318, hsa-miR-664a-3p, hsa-miR-643, hsa-miR-26a-2-3p, hsa-miR-488-3p, hsa-miR-30e-3p, hsa-miR-26b-3p, hsa-miR-498-5p, hsa-miR-30b-3p, hsa-miR-30a-3p, hsa-miR-655-3p, hsa-miR-30c-1-3p, hsa-miR-2110, hsa-miR-626, hsa-miR-148a-3p, hsa-miR-548b-3p, hsa-miR-2117
